Organism: Danio rerio
Source: FishEnrichr library GO Biological Process GeneRIF Predicted zscore
Set type: genes predicted for the term from their co-expression with genes already linked to it

Genes (84):
adgrg6, and1, and2, apela, asb11, atp2b1a, bmp4, bmp7a, boc, brd2a, ccnd1, cdkn1bb, cdon, col1a1a, col2a1b, col4a5, col4a6, crabp2a, cxcr4a, ddx39ab, dkc1, dla, dlx1a, dlx2a, dvl2,
ebf3a, elavl1a, etv4, etv5b, ezh2, fbl, fbln1, fgfr1a, fgfr2, fgfrl1b, flot2a, foxg1a, foxh1, fzd7a, gli2a, gpc4, hapln1a, hdac1, hes1, hey1, hmcn2, id1, igf2bp1, jun, mmp11a,
mych, nanog, nipblb, nog2, notch3, nr2f1a, pbx4, pcdh18b, pcna, plrg1, pou5f3, rac1a, rap1aa, s1pr1, sae1, sfrp1a, slc43a1a, smarca4a, smo, snai1a, snu13b, snw1, sox11a, sox19a, sox5,
sox9a, sp5l, stm, tbx16, tfap2a, vap, vgll4l, vox, vrtn

Set: inner ear morphogenesis (GO:0042472)
